GO term: negative regulation of pre-B cell receptor expression
Species: Sus scrofa
Database: Gene Ontology annotations
Description: Any process that stops, prevents or reduces the frequency, rate or extent of the process leading up to expression of the pre-B cell receptor on the surface of pre-B cells.
Identifier: GO:0140646
Parent terms: is a negative regulation of cellular process; is a negative regulation of developmental process
Regulates: negatively regulates pre-B cell receptor expression
Aspect: biological process
Evidence codes: IEA electronic annotation

Genes annotated directly (1):
- LAPTM5 (lysosomal protein transmembrane 5): involved in, IEA
